# exopher production in muscle decreased

Organism: Caenorhabditis elegans
Source: WormBase phenotype annotations

Muscle cells exhibit a decrease in production of exophers compared to controls.

Genes whose perturbation gives this phenotype (6):
- atg-7 (Ubiquitin-like modifier-activating enzyme ATG7): (RNAi) WBPaper00061698
- emb-8 (NADPH--cytochrome P450 reductase): (RNAi) WBPaper00061698
- goa-1 (Guanine nucleotide-binding protein G(o) subunit alpha): (RNAi) WBPaper00061698
- lgg-1 (Protein lgg-1): (RNAi) WBPaper00061698
- pod-1 (Coronin-7): (RNAi) WBPaper00061698
- rme-2 (EGF-like domain-containing protein): (RNAi) WBPaper00061698

Identifier: WBPhenotype:0002655
Parent terms: is a exopher production decreased; is a exopher production in muscle phenotype
